tyramine biosynthetic process
Drosophila melanogaster, Gene Ontology annotations

The chemical reactions and pathways resulting in the formation of tyramine.

Identifier: GO:1901695
Synonyms: tyramine anabolism; tyramine biosynthesis; tyramine formation; tyramine synthesis
Parent terms: is a phenol-containing compound biosynthetic process; is a primary amino compound biosynthetic process
Aspect: biological process
Evidence codes: IMP mutant phenotype

Genes annotated directly (2):
- Tdc2 (Tyrosine decarboxylase 2): involved in, IMP PMID:15691831
- Tdc1 (Tyrosine decarboxylase 1): involved in, IMP (occurs in FBbt:00005735) PMID:19915121
